Organism: Homo sapiens
Source: Harmonizome

CIITA, IRF1, IRF2, JAK2, STAT1, TAP1 (PMC1421301__F1; Interferon Regulatory Factor Expression in Human Breast Cancer (Pathway Figure Optical Character Recognition, ))
POMC, PTEN, STAT3 (PMC1481658__F11; Enhanced PIP3 signaling in POMC neurons causes KATP channel activation and leads to diet-sensitive obesity (Pathway Figure Optical Character Recognition, ))
ATG12, ATG7, MTOR (PMC3187694__F1; Simplified model of autophagy (Pathway Figure Optical Character Recognition, ))
CD36, FOS, JUN, STAT3, TNF (PMC2528242__F1; Peroxisome proliferator-activated receptorG and ligands: pathways and functions (Pathway Figure Optical Character Recognition, ))
IRF3, TANK, TBK1, TLR3 (PMC1193608__F8; Model of HAV interaction with the dsRNA-induced IRF-3 activation pathway (Pathway Figure Optical Character Recognition, ))
MTOR, PML, PTEN, RHEB, TSC1, TSC2 (PMC2677410__F2; Novel signaling network as a critical rheostat for the biology and maintenance of the normal stem cell and the cancer-initiating cell (Pathway Figure Optical Character Recognition, ))
C1R, C1S, C2, C3, C4B (PMC2856528__F1; The three complement activation pathways, converging to cleave C3 (Pathway Figure Optical Character Recognition, ))
AKT1, APOB, MTOR, PIR, VCAM1 (PMC3217209__F1; Insulin Resistance, Hyperglycemia, and Atherosclerosis (Pathway Figure Optical Character Recognition, ))
GC, MTF1, PTH (PMC3135738__F6; MITOCHONDRIOCENTRIC PATHWAY TO CARDIOMYOCYTE NECROSIS IN ALDOSTERONISM: CARDIOPROTECTIVE RESPONSES TO CARVEDILOL AND NEBIVOLOL (Pathway Figure Optical Character Recognition, ))
GAL, SRF, SRI (PMC139817__F7; Regulatory interactions between SRF and TCF (Pathway Figure Optical Character Recognition, ))
IGF1, IRS1, PAX8, RAC1 (PMC2386284__F5; The mechanism of retinoic acid stimulation of NIS expression by modifying signal transduction pathways in breast cancer and thyroid cells, based on the results of the inhibitor studies (Pathway Figure Optical Character Recognition, ))
CAT, CS, GPR4, NRG1 (PMC3109512__F3; Proposed role of CnPlc1 in pathogenicity-related signaling in C (Pathway Figure Optical Character Recognition, ))
CD40, IFNG, IL27 (PMC2490815__F2; Regulation of neuroinflammation by PPAR agonists in CNS diseases (Pathway Figure Optical Character Recognition, ))
FOXP3, IL25, IL27, TSLP (PMC3109492__F2; Intestinal Effector T Cells in Health and Disease (Pathway Figure Optical Character Recognition, ))
HES1, HES5, NUMB, RBPJ (PMC3116140__F2; The core pathway of Notch signaling (Pathway Figure Optical Character Recognition, ))
CASP3, CASP8, EGF, IRS1, MAX, TNF (PMC2663056__F4; Fuzzy Logic Analysis of Kinase Pathway Crosstalk in TNF/EGF/Insulin-Induced Signaling (Pathway Figure Optical Character Recognition, ))
EGF, EGFR, GRB2, PTEN, TGFA (PMC2762943__F1; Epidermal growth factor receptor (EGFR) pathway (Pathway Figure Optical Character Recognition, ))
ADRB2, ATF4, CLOCK, HTR1B, HTR2C (PMC2953449__F3; Different effects of gut- and brain-derived serotonin on the osteoblast (Pathway Figure Optical Character Recognition, ))
APC, IL21, MBP (PMC2730990__F2; TGFB can leave you breathless (Pathway Figure Optical Character Recognition, ))
LEF1, SMAD3, SMAD4 (PMC26952__F7; Activation of specific target genes by TGFB and Wnt pathways (Pathway Figure Optical Character Recognition, ))
AKNA, BIN2, CD40 (PMC1782796__F7; Affinity maturation, a turning point between life and death for germinal centre (GC) B cells: a working hypothesis (Pathway Figure Optical Character Recognition, ))
ABCG2, BCL2, EGFR, VCAM1 (PMC2862867__F4; Sites of action of curcumin on cancer cells (Pathway Figure Optical Character Recognition, ))
DIO1, DIO2, DIO3 (PMC2654747__F2; Summary of enzyme-catalyzed thyronamine deiodinase reactions (Pathway Figure Optical Character Recognition, ))
IGF1R, MET, MTOR, PIK3CA, PTEN (PMC3092522__F1; HER2-amplified breast cancer: mechanisms of trastuzumab resistance and novel targeted therapies (Pathway Figure Optical Character Recognition, ))
EEF2, EEF2K, MTOR, RHEB, TSC1, TSC2 (PMC1817784__F2; Activation of AMP-activated protein kinase in the liver: a new strategy for the management of metabolic hepatic disorders (Pathway Figure Optical Character Recognition, ))
ATR, CDR2, PCNA (PMC2267714__F3; Gene expression changes detected in selected pathways in M group (Pathway Figure Optical Character Recognition, ))
ARC, BDNF, MTOR (PMC2923204__F2; Post-synaptic BDNF-TrkB Signaling in Synapse Maturation, Plasticity and Disease (Pathway Figure Optical Character Recognition, ))
BRAF, EGF, NGF (PMC2409554__F1; PC12 cell model of neuronal differentiation (Pathway Figure Optical Character Recognition, ))
BAD, BDNF, NGF (PMC3025702__F2; Combination Treatment with Progesterone and Vitamin D Hormone May Be More Effective than Monotherapy for Nervous System Injury and Disease (Pathway Figure Optical Character Recognition, ))
BAD, EGFR, MET, MTOR, PTEN (PMC2360352__F1; Schematic depicting the central role of HER3 in mediating PI3K/Akt signalling downstream of the HER family (Pathway Figure Optical Character Recognition, ))

Collection: PFOCR Pathway Figure Associations 2023
